Set: 5637
Species: Homo sapiens
Database: Harmonizome dataset CCLE Cell Line Gene CNV Profiles
Set type: cell line
Association: gene-cell line associations by copy number variation of gene across cell lines
Measurement: copy number variation by microarray

High copy number (123):
SLC6A11, SNORA7A, FBLN2, HDGFL1, NUP210, DUOX2, CASC15, SOX4, HDAC11, SLC6A1, LINC00606, NBAT1, RPL32, PRL, IQSEC1, TPRXL, TMEM40, WNT7A, CAND2, SLC6A1-AS1, FGD5P1, MKRN2OS, TSEN2, MKRN2, PPARG,
SRGAP3, HRH1, ATG7, RAF1, CDKAL1, E2F3, CD24, IL17RC, TTLL3, THUMPD3, ARPC4-TTLL3, PRRT3, LINC00852, BRPF1, JAGN1, TATDN2, ATP2B2, RPUSD3, MTMR14, CPNE9, IL17RE, MIR885, GHRL, OGG1, IRAK2,
BRK1, FANCD2, SEC13, CAMK1, THUMPD3-AS1, EMC3, CRELD1, ARPC4, PRRT3-AS1, CIDECP1, LHFPL4, CIDEC, TADA3, LOC401052, GHRLOS, SETD5, FANCD2OS, LINC00620, TAMM41, TIMP4, SYN2, VHL, VGLL4, NAV2, SYNJ1,
GAB2, MIR802, CBR1, SETD4, DNAJC28, CBR3, CHAF1B, MORC3, HUNK, CBR3-AS1, CLDN14, DOP1B, ZNF664, TBC1D3B, PIGP, RIPPLY3, NCAM2, LOC100133286, ATP5PO, HLCS, VPS26C, DSCR9, ZNF664-RFLNA, DDI1, CEP57,
MTMR2, FAM76B, MIR1260B, JRKL, CCDC82, IZUMO1R, JRKL-AS1, TTC3, LOC283194, HEPHL1, MIR4693, ENDOD1, GPR83, ANKRD49, MRE11, MTNR1B, NEDD4L, SRSF8, TBC1D3H, PIWIL4, C11orf97, FUT4, AMOTL1

Low copy number (74):
CHL1, DHRS7C, BCKDHB, JPH1, GABRB1, FSTL1, ITIH3, TRAT1, STEAP3, PLA1A, DNAJC6, CIMIP6, ERG, STAM, ADAM12, FAM163A, LOC400794, DAAM2, EGFEM1P, STK3, LMNTD1, SLC6A10P, CR1L, LINC00299, FTO,
TP53TG3D, SHISA9, ZNF28, TMEM266, TMEM218, CCDC85A, LINC00273, TMEM200A, CES1, TSPEAR, GAB1, PTCH1, NOS3, RBFOX1, HIVEP3, TUBB8, IGSF3, KCNU1, CACNA1D, RPRD1A, MIR762, BCL7C, FBXL19-AS1, CTF1, MIR4519,
FBXL19, HSD3B7, STX1B, ORAI3, SETD1A, STX4, ME3, CLUHP3, PFKFB3, ZNF668, ZNF646, AHSP, COX6A2, ZNF843, YBX3P1, VKORC1, PRSS53, PYDC1, ARMC5, ITGAD, TGFB1I1, SLC5A2, ITGAX, BCKDK
